Organism: Homo sapiens
Source: Probes & Drugs

Targets (8):
- PRSS1 (serine protease 1): inhibitor; covalent
- F10 (coagulation factor X): covalent; biochemical pActivity 5.22
- KLK8 (kallikrein related peptidase 8): biochemical pActivity 6.1
- PLG (plasminogen): biochemical pActivity 5.44
- PLAU (plasminogen activator, urokinase): covalent; biochemical pActivity 4.22
- PLAT (plasminogen activator, tissue type): biochemical pActivity 4.18
- F2 (coagulation factor II, thrombin): biochemical pActivity 6.62
- KLK4 (kallikrein related peptidase 4): biochemical pActivity 7.39

Compound: PD134837
